GO term: positive regulation of DNA repair
Species: Mus musculus
Database: Gene Ontology annotations
Description: Any process that activates or increases the frequency, rate or extent of DNA repair.
Identifier: GO:0045739
Synonyms: up regulation of DNA repair; up-regulation of DNA repair; upregulation of DNA repair
Parent terms: is a regulation of DNA repair; is a positive regulation of response to stimulus; is a positive regulation of DNA metabolic process
Regulates: positively regulates DNA repair
Child terms with annotated genes: positive regulation of mismatch repair (3); positive regulation of single strand break repair (1); positive regulation of base-excision repair (2); positive regulation of double-strand break repair (103)
Aspect: biological process
Evidence codes: IBA biological aspect of ancestor; IDA direct assay; IEA electronic annotation; IMP mutant phenotype; ISO sequence orthology; ISS sequence or structural similarity

Genes annotated directly (25):
- Ruvbl1 (RuvB-like AAA ATPase 1): involved in, IDA PMID:23979016
- Tfpt (TCF3 (E2A) fusion partner): involved in, IDA PMID:23979016
- Ube2n (ubiquitin-conjugating enzyme E2N): involved in, ISS; IEA
- Eya4 (EYA transcriptional coactivator and phosphatase 4): involved in, IBA
- Nfrkb (nuclear factor related to kappa B binding protein): involved in, IDA PMID:23979016
- Pnp (purine-nucleoside phosphorylase): acts upstream of or within, IMP (positively regulates DNA repair) PMID:10859343
- Uimc1 (ubiquitin interaction motif containing 1): involved in, ISS; IBA; ISO
- Apbb1 (amyloid beta precursor protein binding family B member 1): involved in, IMP PMID:17121854
- Babam1 (BRISC and BRCA1 A complex member 1): involved in, IEA; ISS; ISO
- Cebpg (CCAAT/enhancer binding protein gamma): involved in, IEA; ISS PMID:16255782
- Actl6a (actin-like 6A): involved in, IDA PMID:23979016; IEA
- Ino80d (INO80 complex subunit D): involved in, IDA PMID:23979016
- Eya3 (EYA transcriptional coactivator and phosphatase 3): involved in, ISS; IBA; ISO
- Cbx8 (chromobox 8): involved in, ISO; IEA
- Actr8 (ARP8 actin-related protein 8): involved in, IDA PMID:23979016
- Ruvbl2 (RuvB-like AAA ATPase 2): involved in, IDA PMID:23979016; IEA
- Ino80 (INO80 complex subunit): involved in, IDA PMID:23979016
- Mcrs1 (microspherule protein 1): involved in, IDA PMID:23979016
- Uchl5 (ubiquitin carboxyl-terminal esterase L5): involved in, IDA PMID:23979016
- Actr5 (ARP5 actin-related protein 5): involved in, IDA PMID:23979016
- Ino80b (INO80 complex subunit B): involved in, IDA PMID:23979016
- Yy1 (YY1 transcription factor): involved in, IDA PMID:23979016
- Eya1 (EYA transcriptional coactivator and phosphatase 1): involved in, ISS; IBA; ISO
- Eya2 (EYA transcriptional coactivator and phosphatase 2): involved in, IBA
- Ino80c (INO80 complex subunit C): involved in, IDA PMID:23979016

Genes annotated directly: involved in, IEA; ISO (9):
- Brca1 (breast cancer 1, early onset)
- Egfr (epidermal growth factor receptor)
- Ercc6 (excision repair cross-complementing rodent repair deficiency, complementation group 6)
- Fgf10 (fibroblast growth factor 10)
- Pcna (proliferating cell nuclear antigen)
- Prkcd (protein kinase C, delta)
- Rps3 (ribosomal protein S3)
- Tmem161a (transmembrane protein 161A)
- Trim28 (tripartite motif-containing 28)

Genes annotated directly: involved in, ISS; ISO (4):
- Brcc3 (BRCA1/BRCA2-containing complex, subunit 3)
- Brcc3dc (BRCA1/BRCA2-containing complex, subunit 3, domain containing)
- Dhx9 (DExH-box helicase 9)
- Npas2 (neuronal PAS domain protein 2)

Genes annotated directly: involved in, ISS; IEA; ISO (9):
- Tigar (Trp53 induced glycolysis regulatory phosphatase)
- Wrap53 (WD repeat containing, antisense to Trp53)
- Babam2 (BRISC and BRCA1 A complex member 2)
- Smchd1 (SMC hinge domain containing 1)
- Sirt1 (sirtuin 1)
- Abraxas1 (BRCA1 A complex subunit)
- Rnf168 (ring finger protein 168)
- Rnf8 (ring finger protein 8)
- Ccdc117 (coiled-coil domain containing 117)

Genes annotated directly: involved in, ISO (4):
Ercc8, Parg, Ube2v2, Mgmt

Complexes and other annotated entities (1):
- INO80 chromatin remodeling complex: involved in, IDA PMID:23979016

Further genes annotated to more specific terms (97):
- Ooep (oocyte expressed protein)
- Epc2 (enhancer of polycomb homolog 2)
- Yeats4 (YEATS domain containing 4)
- Foxm1 (forkhead box M1)
- Nbn (nibrin)
- Fam168a (family with sequence similarity 168, member A)
- Sirt6 (sirtuin 6)
- Fancb (Fanconi anemia, complementation group B)
- Rif1 (replication timing regulatory factor 1)
- Hdgfl2 (HDGF like 2)
- Pias4 (protein inhibitor of activated STAT 4)
- Spire2 (spire type actin nucleation factor 2)
- Smarcb1 (SWI/SNF related BAF chromatin remodeling complex subunit B1)
- Dpf1 (double PHD fingers 1)
- Pnkp (polynucleotide kinase 3'- phosphatase)
- Smarca4 (SWI/SNF related, matrix associated, actin dependent regulator of chromatin, subfamily a, member 4)
- Bcl7c (B cell CLL/lymphoma 7C)
- Actb (actin, beta)
- Smarcc1 (SWI/SNF related BAF chromatin remodeling complex subunit C1)
- Dyrk1a (dual-specificity tyrosine phosphorylation regulated kinase 1a)
- Skp2 (S-phase kinase-associated protein 2)
- Ep400 (E1A binding protein p400)
- Shld2 (shieldin complex subunit 2)
- Parp1 (poly (ADP-ribose) polymerase family, member 1)
- Uchl3 (ubiquitin carboxyl-terminal esterase L3 (ubiquitin thiolesterase))
- Bcl7a (B cell CLL/lymphoma 7A)
- Atm (ataxia telangiectasia mutated)
- Ing3 (inhibitor of growth family, member 3)
- Prkcg (protein kinase C, gamma)
- Spidr (scaffolding protein involved in DNA repair)
- Wdr48 (WD repeat domain 48)
- Smarcd2 (SWI/SNF related BAF chromatin remodeling complex subunit D2)
- Dpf3 (double PHD fingers 3)
- Uchl4 (ubiquitin carboxyl-terminal esterase L4)
- Crebbp (CREB binding protein)
- Mre11a (MRE11A homolog A, double strand break repair nuclease)
- Timeless (timeless circadian clock 1)
- Hmgb1 (high mobility group box 1)
- Shld3 (shieldin complex subunit 3)
- Ager (advanced glycosylation end product-specific receptor)
- Rnf126 (ring finger protein 126)
- Slf1 (SMC5-SMC6 complex localization factor 1)
- Actl6b (actin-like 6B)
- Pbrm1 (polybromo 1)
- Smarcc2 (SWI/SNF related BAF chromatin remodeling complex subunit C2)
- Was (Wiskott-Aldrich syndrome)
- Trrap (transformation/transcription domain-associated protein)
- Mdc1 (mediator of DNA damage checkpoint 1)
- Morf4l2 (mortality factor 4 like 2)
- Brd8 (bromodomain containing 8)
- Kdm4d (lysine (K)-specific demethylase 4D)
- Helq (helicase, POLQ-like)
- Bcl7b (B cell CLL/lymphoma 7B)
- Epc1 (enhancer of polycomb homolog 1)
- Blm (Bloom syndrome, RecQ like helicase)
- Peli1 (pellino 1)
- Smarcd3 (SWI/SNF related BAF chromatin remodeling complex subunit D3)
- Hdac10 (histone deacetylase 10)
- H2ax (H2A.X variant histone)
- Top2b (topoisomerase (DNA) II beta)
- Kmt5b (lysine methyltransferase 5B)
- Meaf6 (MYST/Esa1-associated factor 6)
- Dpf2 (double PHD fingers 2)
- Actr2 (actin related protein 2)
- Setmar (SET domain without mariner transposase fusion)
- Morf4l1 (mortality factor 4 like 1)
- Vps72 (vacuolar protein sorting 72)
- Kat5 (K(lysine) acetyltransferase 5)
- Zcwpw1 (zinc finger, CW type with PWWP domain 1)
- Shld1 (shieldin complex subunit 1)
- Dmap1 (DNA methyltransferase 1-associated protein 1)
- Prmt1 (protein arginine N-methyltransferase 1)
- Khdc3 (KH domain containing 3, subcortical maternal complex member)
- Cyren (cell cycle regulator of NHEJ)
- Prkdc (protein kinase, DNA activated, catalytic polypeptide)
- Mrgbp (MRG/MORF4L binding protein)
- Parp3 (poly (ADP-ribose) polymerase family, member 3)
- Rad50 (RAD50 double strand break repair protein)
- Fus (fused in sarcoma)
- Spire1 (spire type actin nucleation factor 1)
- Smarcd1 (SWI/SNF related BAF chromatin remodeling complex subunit D1)
- Arid2 (AT-rich interaction domain 2)
- Fh1 (fumarate hydratase 1)
- Whr1 (winged helix repair factor 1)
- Kmt5c (lysine methyltransferase 5C)
- Arid1a (AT-rich interaction domain 1A)
- Ddx11 (DEAD/H box helicase 11)
- Rad51ap1 (RAD51 associated protein 1)
- Phf10 (PHD finger protein 10)
- Smarca2 (SWI/SNF related BAF chromatin remodeling complex subunit ATPase 2)
- Mad2l2 (MAD2 mitotic arrest deficient-like 2)
- Mbtd1 (mbt domain containing 1)
- Fmn2 (formin 2)
- Smarce1 (SWI/SNF related BAF chromatin remodeling complex subunit E1)
- Brd7 (bromodomain containing 7)
- Mrnip (MRN complex interacting protein)
- Slf2 (SMC5-SMC6 complex localization factor 2)
